Gene list: Polydactyly
Organism: Homo sapiens
Source: Harmonizome dataset CTD Gene-Disease Associations
Set type: disease
Association: gene-disease associations by manual literature curation
Measurement: association by literature curation
Link: http://ctdbase.org/detail.go?type=disease&acc=MESH:D017689

Genes (8):
- IFT88 (intraflagellar transport 88)
- KIF3A (kinesin family member 3A)
- MIPOL1 (mirror-image polydactyly 1)
- IFT80 (intraflagellar transport 80)
- PTEN (phosphatase and tensin homolog)
- GLI3 (GLI family zinc finger 3)
- KIAA0586 (KIAA0586)
- ALX4 (ALX homeobox 4)
